# hypoosmotic shock hypersensitive

Organism: Caenorhabditis elegans
Source: WormBase phenotype annotations

Any variation in the ability to adjust to a decline in ambient solute concentrations, thereby causing the body to swell and explode.

Genes whose perturbation gives this phenotype (21):
- asp-1 (Aspartic protease 1): (RNAi) WBPaper00031025
- asp-3 (Aspartic protease 3): (RNAi) WBPaper00031025
- asp-4 (Aspartic protease 4): (RNAi) WBPaper00031025
- bec-1 (Beclin homolog): (RNAi) WBPaper00031025
- clp-1 (Calpain clp-1): (RNAi) WBPaper00031025
- clp-10 (Calpain catalytic domain-containing protein): (RNAi) WBPaper00031025
- cpl-1 (Cathepsin L-like): (RNAi) WBPaper00031025
- cpr-1 (Gut-specific cysteine proteinase): (RNAi) WBPaper00031025
- cpr-3 (Cathepsin B-like cysteine proteinase 3): (RNAi) WBPaper00031025
- cpr-6 (Cathepsin B-like cysteine proteinase 6): (RNAi) WBPaper00031025
- cpz-2 (cathepsin X): (RNAi) WBPaper00031025
- cyp-31A2 (CYtochrome P450 family): (allele) WBPaper00033072
- cyp-31A3 (CYtochrome P450 family): (allele) WBPaper00033072
- rab-6.2 (Ras-related protein rab-6.2): (allele) WBPaper00056075
- srp-6 (Serpin domain-containing protein): (RNAi) WBPaper00031025
- tra-3 (Calpain-5): (RNAi) WBPaper00031025
- unc-29 (Acetylcholine receptor subunit beta-type unc-29): (allele) WBPaper00000484
- unc-38 (Acetylcholine receptor subunit alpha-type unc-38): (allele) WBPaper00000484; (allele) WB:WBVar00143072
- unc-50 (Protein unc-50): (allele) WB:WBVar00143101
- unc-63 (Acetylcholine receptor subunit alpha-type unc-63): (allele) WBPaper00000484
- unc-74: (allele) WB:WBVar00143565

Identifier: WBPhenotype:0000554
Parent terms: is a osmotic integrity variant
